Set: Sarcoidosis, Pulmonary
Species: Homo sapiens
Database: Harmonizome dataset HuGE Navigator Gene-Phenotype Associations
Set type: phenotype
Association: gene-phenotype associations by automated GWAS curation
Measurement: genetic association by text-mining

Genes (55):
- ACE (angiotensin I converting enzyme)
- ACE2 (angiotensin converting enzyme 2)
- AGTR1 (angiotensin II receptor type 1)
- ANXA11 (annexin A11)
- BTNL2 (butyrophilin like 2)
- C10orf67 (chromosome 10 open reading frame 67)
- CCL2 (C-C motif chemokine ligand 2)
- CCL3 (C-C motif chemokine ligand 3)
- CCR5 (C-C motif chemokine receptor 5)
- CFTR (CF transmembrane conductance regulator)
- CHI3L1 (chitinase 3 like 1)
- CMA1 (chymase 1)
- CYBA (cytochrome b-245 alpha chain)
- CYBB (cytochrome b-245 beta chain)
- DUOX1 (dual oxidase 1)
- DUOX2 (dual oxidase 2)
- GREM1 (gremlin 1, DAN family BMP antagonist)
- HLA-A (major histocompatibility complex, class I, A)
- HLA-B (major histocompatibility complex, class I, B)
- HLA-DPB1 (major histocompatibility complex, class II, DP beta 1)
- HLA-DQA1 (major histocompatibility complex, class II, DQ alpha 1)
- HLA-DQB1 (major histocompatibility complex, class II, DQ beta 1)
- HLA-DRB1 (major histocompatibility complex, class II, DR beta 1)
- IFNA10 (interferon alpha 10)
- IFNA17 (interferon alpha 17)
- IFNG (interferon gamma)
- IL10 (interleukin 10)
- IL12A (interleukin 12A)
- IL18 (interleukin 18)
- IL1A (interleukin 1 alpha)
- IL1B (interleukin 1 beta)
- IL1R1 (interleukin 1 receptor type 1)
- IL1RN (interleukin 1 receptor antagonist)
- IL2 (interleukin 2)
- IL4 (interleukin 4)
- IL4R (interleukin 4 receptor)
- IL6 (interleukin 6)
- LTA (lymphotoxin alpha)
- NCF1 (neutrophil cytosolic factor 1)
- NCF2 (neutrophil cytosolic factor 2)
- NCF4 (neutrophil cytosolic factor 4)
- NFKB1 (nuclear factor kappa B subunit 1)
- NOD2 (nucleotide binding oligomerization domain containing 2)
- OTUD1 (OTU deubiquitinase 1)
- PTGS2 (prostaglandin-endoperoxide synthase 2)
- SCGB1A1 (secretoglobin family 1A member 1)
- SERPINA1 (serpin family A member 1)
- TGFB1 (transforming growth factor beta 1)
- TGFB2 (transforming growth factor beta 2)
- TGFB3 (transforming growth factor beta 3)
- TLR2 (toll like receptor 2)
- TLR4 (toll like receptor 4)
- TLR9 (toll like receptor 9)
- TNF (tumor necrosis factor)
- VDR (vitamin D receptor)
